Organism: Pseudomonas aeruginosa PAO1
Source: Gene Ontology annotations
Aspect: cellular component
Evidence codes: IBA biological aspect of ancestor; IEA electronic annotation

Genes annotated directly (1):
- mutL: part of, IEA; IBA

GO term: mismatch repair complex
Any complex formed of proteins that act in mismatch repair.
Identifier: GO:0032300
Parent terms: is a protein-containing complex; part of intracellular anatomical structure
